retrograde transport, plasma membrane to Golgi
Homo sapiens, Gene Ontology annotations

The directed movement of substances from the plasma membrane back to the trans-Golgi network, mediated by vesicles.

Identifier: GO:0035526
Parent terms: is a vesicle-mediated transport
Aspect: biological process
Evidence codes: IMP mutant phenotype

Genes annotated directly (2):
- RAB43 (RAB43, member RAS oncogene family): involved in, IMP PMID:17562788
- USP6NL (USP6 N-terminal like): involved in, IMP (part of regulation of Golgi organization) PMID:17562788; IMP PMID:17684057
